Gene set: Retinal Pigment Epithelial Detachment
Species: Homo sapiens
Database: Enrichr library GeDiPNet 2023
Set type: genes associated with a disease
Resource: http://gedipnet.bicnirrh.res.in/

Genes (9):
COL2A1, PRKCQ, HP, CRB1, IFNA2, CASP9, CASP3, AIFM1, APAF1
